# PK-8

Organism: Homo sapiens
Source: Harmonizome dataset Klijn et al., Nat. Biotechnol., 2015 Cell Line Gene Expression Profiles
Set type: cell line
Association: gene-cell line associations by differential expression of gene across cell lines
Measurement: gene expression by RNA-seq

A immortal human cell line cell that has the characteristics: Human cell line derived from liver metastasis of pancreas carcinoma. TKG0383 (Deposited from Tohoku Univ.). (Cell Line Ontology, CLO_0050112)

High expression (707):
ABHD16B, GORASP1, ZSWIM1, ENTPD3-AS1, ANKRD50, CLMB, PLEK2, NECTIN1, PSMA7, AQP3, ENTPD3, BLCAP, UQCRC1, CLTB, SRC, NCKIPSD, UQCC5, TOMM34, DGAT2, LOC100131262, ZDHHC3, MTLN, FER1L4, ATRIP, CHID1,
S100A2, EXOG, ACAA1, PMEPA1, ZNF619, SERINC2, RPL14, RFT1, PLEKHG3, DNAJC5, MTHFD1, TTPAL, ZNF440, BCAT2, TXNDC17, PLCXD2, MTG2, COL7A1, CPNE1, MYBL2, VPS9D1-AS1, DLST, DUOX1, KIAA0586, TREX1,
TOLLIP, MICAL2, ARFRP1, SLC37A2, KRT7, PLXNA1, COTL1, EXOSC7, RPRD1B, PKP3, SLC9A1, CDK10, GMEB2, FPGS, PPDPF, CTU2, EIF6, GPR153, BRF1, MANBAL, SLC33A2, SCAND1, SCAP, BTBD7, ACP6,
MEAK7, NNAT, ARHGAP1, MTHFSD, YWHAB, YTHDF1, SIDT1, ZNF621, EDARADD, JMJD7, KLHL18, SPOCD1, SHISA5, RPS6KA4, TPD52L2, TRNT1, IVD, SNX31, DTX4, LYPD3, CEP170B, TBC1D2B, GSS, CSTF1, MRPS25,
DGKH, VILL, UPK2, COQ6, XRCC3, ROMO1, HOOK2, PTK6, TMX1, NDUFAF2, MICALL1, ITCH, HRAS, NPC2, TTI1, DMAC2L, BTBD6, CDK5RAP1, IMPDH1, ELP6, CARD10, CDCA4, CCDC51, NAA50, SFMBT1,
CC2D1A, YLPM1, EMC8, UNC13D, TRAPPC2L, MIR4709, PLSCR3, ARHGEF18, JAG1, RPSA, GGT7, CTNNBL1, MRGBP, TUBA4A, SLIRP, ASCC2, SPC24, CYBA, SLC2A4RG, APRT, ZNF620, CDH3, COQ4, PSMA3-AS1, ADRM1,
BOLA2, FRMD6-AS1, NAA10, TRMT61A, KLHL3, MLYCD, HMOX2, MIR1181, SACK1D, SNORA6, RPS21, TM2D2, SFN, EIF5, EIF2B2, GREB1L, VTI1B, NUDT22, TBL3, ITGA2, CTSH, SIGMAR1, PLEC, SLC25A38, EFNB1,
FBXW9, POLE4, PYCR3, CDC37, PLEKHH2, CHMP1A, POLR2L, IL4R, LOC100508782, TM9SF4, MYEOV, CSRNP1, AREL1, IFI27L2, EEF1A2, DHX35, IRAK2, TIMM29, GALNT18, LRFN4, ZNF408, ZNF488, TEDC1, TNFRSF21, RPL36AL,
ZFYVE21, TSEN2, CMYA5, OXNAD1, GPN2, ATP1B3, GID8, NOC4L, RAB5IF, KLHL36, TMEM223, STX6, GSTM1, NR1H3, SH3BP1, TMEM256-PLSCR3, ACTR5, IMPDH2, RIOX1, SOX7, PTGES, STON2, ULBP3, JPX, UCKL1-AS1,
SLC10A3, NME6, MIR4687, ZGPAT, SH2D3A, MRI1, CTNNB1, E2F4, MROH1, ERGIC3, NET1, ELF4, TRIR, LGMN, SOX15, SAMD15, SLC2A9, BAG4, DDX27, VAPB, FBLN1, EMC3-AS1, SPRYD4, TMC7, EXOSC6,
SACK1H, MARK3, MYD88, HIF1A, CHCHD4, PJA1, CDH26, FXYD5, C4orf36, BRPF1, JMJD7-PLA2G4B, SHANK3, PYGL, UCKL1, CHCHD10, LAD1, ASH2L, BRMS1L, ULBP2, PPP4R1, SIVA1, IP6K2, PPARD, PHRF1, SLC27A4,
AFG3L1P, LARS2, GIPC1, PTPN23, LPCAT2, LOC100289580, DALRD3, FAR1, PANX1, ACAD8, SPG7, CMTM3, TGIF2-RAB5IF, SEMA4B, SF3B3, PIEZO1, WDR4, GPAA1, NELFCD, TRPC4AP, PPP4R4, PGCKA1, MAPKBP1, ARF6, ACTN1,
YY1, PIGO, VPS9D1, ACER2, SNORA71B, SYTL4, ZDHHC5, PLCH2, STIM1, MOB3C, TINAGL1, BCR, OGFR, BAG5, MAST4, MRPL17, RGS19, ASTE1, CELSR3, PHLDB1, PTPN1, PPIP5K1, NACC1, PRORP, AMIGO2,
LY6E, PRKCD, PPP1R13B, ERLIN2, PSCA, TAF4, INPP4B, L2HGDH, CAMK2N1, MIR4793, ZFPM1, DDHD2, RNF121, PIGU, PTGER4, CKLF, TCEAL1, IFFO2, SAMD10, LOC401068, SPTLC2, ZNG1B, CKLF-CMTM1, TELO2, ARPC4,
ARHGAP23, ZNF35, ZNF385A, ESRRA, QTRT1, LOC100132240, LSM14B, MAP3K9, CMIP, MST1R, RCE1, RAE1, PCED1B, BRK1, TMPPE, PLXNB1, JRK, SIPA1L1, FAT2, SHB, SPICE1, RFX2, LPIN3, DLK2, SNORA60,
SLC29A3, DIDO1, HAS3, RXRA, GPR157, ZC3H18, PLPBP, RALY, NCBP2AS2, KLHL25, RPP25L, ATP6V0D1, RAB22A, CAPN1, EMP2, TMED1, GOT2, ZDHHC24, ZBED5-AS1, ACOT11, CCNK, DGKA, CNOT10, CENPK, ALDH16A1,
MFSD2A, EPAS1, VAV2, MAPRE1, RPN2, KEAP1, UBP1, MBOAT2, SLC35H1, MROH8, CDC42BPG, RBAKDN, ITGB4, LPCAT3, TK2, LRRC8C, ITPK1, SNX33, SMURF1, ARG2, NR2C2, AAR2, EML3, HRH1, PEDS1-UBE2V1,
PLEKHA7, PXN, SLC26A6, ARL8B, TMEM63A, TMEM216, LTBP2, RPUSD1, SDC1, SLC8B1, LSM1, NAT10, MOCS3, NDUFAF3, BOP1, EPB41L1, WDR6, TMEM238, RCOR1, DGKZ, SUSD1, SLC41A3, MLKL, SLC12A9, SKIL,
MECOM, NETO2, PPWD1, PRKAR2A, GLB1L2, SSH3, ACTL10, NSD3, TP53TG5, CHURC1-FNTB, IFITM10, PLLP, IRF2BPL, TRAPPC12, MIR22, CYC1, CNOT12, PPP1R3D, CHMP2B, ATP2C2, SLMO2-ATP5E, TRAPPC5, CSE1L, CCDC88C, PITPNM1,
PLXNA2, SNHG9, MUC20, RYK, USP31, PDF, MT1X, ADAM8, PIGT, ANKRD11, CENPBD1P, FCRLB, ADIRF, CCDC85C, BCAR1, RMDN3, SRPRB, TNFAIP2, NMD3, MICOS13, GALNS, ABCD4, FERMT1, PXN-AS1, PLEKHN1,
IBA57, DDX24, ADIRF-AS1, RBL1, CSTB, SLC13A3, POMT2, VPS35, BAK1, CORO2A, LPCAT4, INKA1, SYS1, GADD45GIP1, THYN1, CCDC71, PYCR2, INAVA, SPATA2, BAZ1A, ACAD9, TAX1BP3, SEMA3F, DAB2IP, SETD3,
DCAF5, TXNRD3, PACS2, CTNND1, SPATA33, INF2, PACS1, HM13, BOLA2B, ZNF276, TRMT1, HK2, TMX2-CTNND1, SMIM15, OSBPL2, RTF2, ADCK1, SS18L1, LYSET, MRPL4, CHMP4B, DUS2, ELMO3, ERMP1, ADAM9,
TWF2, ATG7, STEAP3, PXMP4, PTRH1, MRPL16, SNORA71C, PCIF1, ATP2C1, LRR1, SEC14L2, COMMD5, CD151, ANKRD9, BCL2L1, OGFRP1, CATSPERZ, FDX2, EFHD2, NXPH4, HIF1A-AS2, TUBA1C, RPS29, DENND2B, FJX1,
SLC4A11, ACD, ZBED5, GRIN2D, LOC284837, SH3D19, RAPGEF3, SLC12A6, MGAT2, BRME1, SMOX, ABCA15P, ZNF704, PLEKHA2, DNAAF2, TMEM205, JUNB, ARFGAP2, MARK2, RAET1G, KTN1, CHCHD5, LOC100506411, MSANTD2, POLR1H,
SIK1, NCOA5, PDLIM7, TMEM39B, TMEM40, TP53RK, MBOAT7, EED, EIF4EBP1, TSSC4, PCSK7, MAP3K4, RAET1K, DNMT1, DDB2, JAG2, PEDS1, SNORD76, ETFA, TRERF1, ATP5F1E, GFOD1, RABEP2, PAK6, KLHL35,
CTDSPL, DLEC1, LOC100506499, OAF, JPT1, FEN1, TNS4, CELSR1, FITM2, ACSL5, CENPN, H2AJ, FCGBP, NOL6, ASF1B, FLJ32255, TAF1, SLC38A5, ARMC5, GLI4, LRRC8A, P2RX5-TAX1BP3, INTS5, MAP4K3, FNTB,
PEX11G, UBE2V1, PTPMT1, VGLL4, CIMIP2A, VAC14, SNORA62, XKR9, FAM3C, RPL13, PTK2, SEMA7A, WASL, SLC45A3, MYO1D, CTSD, FCF1, RNH1, THEM6, SDC4, GATA3, GCDH, ADCK5, MYH16, GFUS,
BCAP31, PKM, QRICH1, RPP25, OXSR1, S100A11, PRDX2, BAP1, ZNF512B, RSPH3, CHTF18, GNAS, HPRT1, GSDMD, SNORD86, ADGRG1, TRAPPC6B, RPP21, C22orf23, WDR20, TMEM9B, PSMD2, AHCY, FANCE, DEF8,
CEL, TUFT1, HERC3, BTBD10, HSD11B2, ANGEL1, AFG2B

Low expression (784):
PCNP, TBC1D15, ALG6, C21orf91-OT1, PPM1E, CLDND1, AZI2, PROCA1, RWDD2A, CTH, TBC1D23, LRRC37B, GGPS1, PGM3, MGC16142, ZNF329, GMPR2, HESX1, SNORD37, SENP6, GARIN5A, ACAT1, ZFX, PHIP, TCEANC,
ARID4B, CELA2B, FXR1, TNFSF4, CEP57L1, FAM20A, LOC100506990, FTL, SYCP3, NSUN3, THBS4, RSPH4A, HSPA13, GPR156, CFAP53, DNAJB13, UBXN4, DNAJC19, LINC-PINT, SLC8A2, TAB3, VCF2, SLC17A5, TXNRD1, KIAA0232,
TBCE, TFE3, CCDC13, KCNAB1, RGS5, ZNF75A, ORC3, CALCOCO2, GPR62, CCDC162P, SEC22B, RAB28, KLHL24, ZBTB11, MFF, MBTPS2, WDSUB1, ADCY10, APRG1, APPL1, ABI3BP, TOMM70, SIPA1, MTMR7, MEIG1,
ZNF674, USP25, EMC2, CHPT1, UBQLN2, RB1CC1, SEMA4G, CCDC112, POLN, CEP97, NLRC3, ASB14, SNORC, CDK19, MED14, KCNIP4, STRADB, CREBRF, PLEKHA3, C21orf91, FHIP2A, RRM2B, LOC389765, COPS5, BCLAF3,
STX18, H1-4, PIERCE2, TMTC4, HIGD1B, ITGB3BP, HBP1, QRSL1, TMEM169, SEMA6C, STOM, OTUD5, RAB9A, TENT5B, SENP7, PPM1D, SAP30L, CUL5, TTC33, TTC21B, VPS37A, WDR31, SLC35A1, BST1, H3C2,
KCND1, TUBE1, NUS1, THAP5, ADPRHL1, FCER1G, CLCN3, MIR4800, IFT20, UBA3, PKN3, ATF3, JUND, HAUS3, UBXN6, BBS12, WDR45, R3HDM1, ENY2, OSGEPL1, LCORL, SYNE3, C10orf88, TSPYL2, NKIRAS1,
CDC27, GPKOW, EIF2S3, LMOD1, LRRC58, RDH12, WAS, RPGR, GNA13, MORC2-AS1, TFG, ZNF260, LOC100506124, CSPP1, SUMO1, ZNF684, FAM184B, HACE1, CYB5R5, ULK2, ID2-AS1, USP33, RWDD1, CCDC102B, TRAPPC8,
TLK2, SNORD54, YY2, RIMOC1, ZBTB49, MOSPD2, UFL1, USP45, CCDC117, DNAJB4, BTG3, PNRC1, LOC100288842, SEC22C, ATG5, FUNDC1, HECW2, KLHL15, CIRSR, KLB, TRMT44, ASNS, ATG4C, SPACDR, KRABD4,
ANKRD40, LRRC37A3, BMS1P20, CACNA1C, KPNA5, TMEM220, COQ5, PIBF1, AMZ2P1, FBXL4, NLRC4, DNAH6, RAP2A, EIF1, PEAK1, C17orf75, CDCP2, SMS, AGTPBP1, STK40, RPRD1A, ATF4, PCGF5, RPS6KB1, TUBA8,
TMEM128, BUD31, YIPF1, REC8, ANKRD13C, SUPT4H1, IBTK, NGLY1, ORC4, INTS8, ACTR6, CYP3A5, ARL13B, ZNF461, PIK3C3, BBS7, LEPROTL1, RPS20, PDE8B, KAT7, STXBP1, MSH4, GPR162, RASGRP1, NAALAD2,
EVI5, ZFAND6, STXBP5L, LINC00641, ASPHD2, TAPT1, RND2, MIR3911, PDE4A, ARL5A, RRAGB, TBL1XR1, CDC16, DEMA1, INHBE, KLHL27, DIXDC1, WIPI2, PLCH1, TIGD7, DLG2, DNAH12, EID3, ACOT13, ZNF182,
USP9X, WFDC21P, TAS2R5, HPF1, LOC100128164, OVGP1, TIPE1, ZNF674-AS1, IQGAP2, CORT, BTN3A2, RAB2B, BTN3A1, SLC7A7, ZBED11, SYF2, ASIC3, ATP6AP1L, RUFY3, SSBP2, VAMP4, NTAQ1, MXI1, ARSD, USP18,
GTPBP10, TBC1D17, VIRMA, USP32, FAM229B, DHFR2, NRSN2-AS1, TMEM68, GCSHP3, PHF8, IP6K1, PQBP1, FAM227B, RARS2, ZNF483, TMF1, HMBOX1, BBC3, ZFAND4, ARL6, TOP2B, PDHB, ZNF81, GABARAP, GNPAT,
YPEL2, PMCH, FECH, SHOC2, LOC100129550, SYNC, NBR1, LRRC37BP1, COLGALT2, RPS27L, ZFR2, POU6F1, CD164, UBFD1, LRRC41, GKAP1, ITPR2, TCEA1, ATP6AP2, GHDC, PIPOX, C11orf65, ZNF404, INMT-MINDY4, RHOT1,
BMF, BMPR1A, RESF1, MIR4680, DCP1B, XPO7, ANKRD13C-DT, ATG12, NHLH1, NKPD1, TDP2, TSPOAP1-AS1, MSL3, DCAF6, TDRD3, PXK, PIM2, ID2, LOC100507291, GSTP1, C8orf76, ZNF292, KCNN1, MINDY4, PLAC8L1,
CYP27A1, RNF125, EEF1AKMT2, ODAD4, ZNF24, MARCHF7, PHTF1, PARG, MIR4742, SBNO2, MAGED2, ZNG1F, SMIM8, NFATC4, MGST3, LOC100129931, FIG4, CALCOCO1, MAP3K2, UBN2, DNAJB9, N4BP2L2-IT2, AP3M1, GPR35, DNAAF8,
TGS1, EYS, SELENOM, ICE2, HDGFL2, APPBP2, A1BG, INPP5B, FBXL5, LOC728752, MED1, PARPBP, PDE4C, UPF3A, MZT1, MAFG, CD14, BSDC1, PTCH2, RAG2, OSTM1, BTN3A3, EVL, RHOA, SMCO4,
ACSL1, RPL23AP53, RABGGTB, HSF2, PARD3B, PIP5K1A, HCCS, HMGN3-AS1, POLK, FBXL20, RHOQ, DHX40, GPR146, CEP112, LOC389906, DCAF1, FZD3, ATPAF1, PRKRA, TNKS, UMPS, C1QL3, AK9, EEF1A1, IDH1-AS1,
PSEN2, HMG20B, KLHL7, CLIC4, SLBP, CPEB2, ETFBKMT, MAP3K15, ARF4, ADD1, SEC16B, EFCAB7, PAQR3, GDAP2, PACRGL, ZNF300, ZXDA, PECR, TSACC, ZNF567, CUTC, WDR70, CDC40, DOCK3, TRAM2-AS1,
AKAP9, SMAD5-AS1, CLTC, SLC9D1, ATP6V0A1, PCM1, SLC71A1, PIKFYVE, GTF2B, HPS1, SMO, DOCK4, OPN1SW, ELK1, VCPIP1, SEC63, PACC1, AHCYL1, NIT2, PJVK, ARMC1, DRAM2, TMEM106B, NRSN2, MEIOC,
AIDA, COX7A2, HDAC6, NEK1, CSGALNACT2, TMEM200B, WAC, CHAC1, HMGN3, IER3IP1, LYPLAL1, BOD1L1, KDM4A, ECHDC2, OGFRL1, PDCD4, RNF5, LTAP1, CNNM2, TTC28-AS1, ZNF254, YJU2, SNURF, CFP, RBM26-AS1,
ZNF438, HUWE1, ZNF721, INE2, C18ORF21, HLA-DOB, HECTD2, RASSF3, EFCAB13, AKAP3, MXD4, SNRPN, EIF3H, MYDGF, TYW3, METTL2A, PIGA, TM2D3, SLC41A2, TBXAS1, LOC100506136, MED28, DNAJC6, ZNF420, ARHGAP9,
SLC25A26, MTMR12, AAMDC, N4BP2L1, PCSK4, STARD4-AS1, AFG1L, VPS54, TMOD1, ADGRV1, RRAGC, SMARCE1, ZNF773, GPBP1L1, SCRN3, GOLGB1, ROPN1L, ATP8B5P, CCDC25, SLIT2, RBM3, TP53, ZMYM4, ZNF37A, TRPC1,
SNX14, LOC649330, CCDC163, CMSS1, MRFAP1L1, JADE3, C17orf58, ACBD5, TRMT10C, PCGF3, TRIM4, COQ3, PARP6, ACRBP, VWA5A, IFIH1, SNORD38A, CDKL3, RTCA-AS1, LOC728323, ZNF383, RFK, MAK, CREB5, GRIPAP1,
RAB11FIP2, SIKE1, BCL2L15, KDM4A-AS1, ZNF271P, BET1, ITGA2B, ZNF227, ATF2, BBIP1, HNRNPCL1, RBBP7, RNF115, TSTD3P, C1orf21, TOR1AIP2, C1orf162, CCDC126, OARD1, ASNSD1, YAE1, TBC1D14, GNAT2, DAD1, IQCN,
MIR4685, ZNF546, CD160, ZNF396, ANP32E, SWT1, RAD21, JADE1, AASDH, PROS1, GXYLT1, ANKRD10, ODAD1, FBXO8, COIL, MAP3K7, FAM91A1, ZBTB24, NFE2L2, ARMC2, ARL9, RPL24, CRIPAK, DOCK10, DNAJC10,
AGFG1, H2BC17, BORCS7-ASMT, RYBP, ZSWIM8-AS1, PLEKHM3, PLCD4, MCCD1, RPL15, RNF4, SNHG5, RNF216P1, LANCL1, PBXIP1, SYN1, PDSS2, LMAN1, ZUP1, ZFP14, MASTL, PLIN5, RPS6KA3, KIAA1328, NDUFAF4, ST13,
ZCRB1, IFI6, TOMM20, TRIM37, ATP6V1H, TOM1, CCDC14, PNISR, TARS3, CRY1, AP1S2, MALT1, LOC653739, RNF5P1, APOL4, GSTA4, SLC2A3, MINAR1, TAF2, SLC4A5, WSB1, CCDC77, WDTC1, SDE2, TBC1D19,
GARRE1, PDE6D, AXDND1, ZHX1-C8orf76, SS18, ZNF37BP, ZNF565, STX7, CMA1, H2BC15, PSMD14, HYAL1, CLCN5, PHACTR1, OAZ1, UBE2J1, USP50, CCDC7, MEST, ABCC2, LOC100507071, FKBP7, TEX14, PRDX4, MANEA,
ARHGEF7, CUEDC2, TXNDC12, SELENOP, HAGH, ARSB, ELP2, TULP3, CCZ1B, LYRM4, LOC100506804, GPR179, DIS3L, MTX3, GOPC, SLC2A13, STMN1, FAM193A, MIER1, PFKFB1, GTF2E2, MMS22L, EPS15, GPR155, CUL4A,
MRPL15, TATDN3, SCOC-AS1, RBM48, CPNE3, ARNT, MTAP, VMA12, TRPS1, ZNHIT3, TSPAN7, SLC39A10, BPNT2, LRRIQ3, IKZF5, NUDT17, UBE2F, KDM7A, GDPD1, LRRC27, ZNF578, NARS1, BTN2A2, HMGXB4, PPP3CB,
CFAP69, CLDN12, SLC43A1, FAXC, ASAH2B, SCAMP1, THEM4, ZNF566, CDNF
